ribosomal subunit export from nucleus
Sus scrofa, Gene Ontology annotations

The directed movement of a ribosomal subunit from the nucleus into the cytoplasm.

Identifier: GO:0000054
Synonyms: ribosomal subunit export from cell nucleus; ribosomal subunit export out of nucleus; ribosomal subunit transport from nucleus to cytoplasm; ribosomal subunit-nucleus export
Parent terms: is a ribosome localization; is a nuclear export; is a establishment of organelle localization; part of ribosome biogenesis
Child terms with annotated genes: ribosomal large subunit export from nucleus (6); ribosomal small subunit export from nucleus (6)
Aspect: biological process
Evidence codes: IBA biological aspect of ancestor; IEA electronic annotation

Genes annotated directly (4):
- EIF6 (eukaryotic translation initiation factor 6): involved in, IBA; IEA
- LSG1 (large 60S subunit nuclear export GTPase 1): involved in, IBA
- RAN (RAN, member RAS oncogene family): involved in, IEA
- XPO1 (exportin 1): involved in, IEA

Further genes annotated to more specific terms (6):
LTV1, NOP9, NPM1, NUP160, NUP88, SDAD1
